NAC058 binding targets (part 2 of 2)
Arabidopsis thaliana, Plant Cistrome DAP-seq (O'Malley et al. 2016)

Family: NAC
Product: NAC domain containing protein 58
GEO sample: GSM1925558
Assay: DAP-seq on native, methylated leaf genomic DNA
Peaks: 13243
Target rule: peak summit from 1,000 bp upstream to 200 bp downstream of the gene start

Genes with a peak near their start, continued:
AT4G13220, AT4G13500, AT4G13505, AT4G13530, AT4G13630, AT4G13680, AT4G13790, AT4G13820, AT4G13840, AT4G14100, AT4G14225, AT4G14226, AT4G14276, AT4G14310, AT4G14315, AT4G14370, AT4G14380, AT4G14480, AT4G14530, AT4G14615, AT4G14730, AT4G14780, AT4G14840, AT4G14930, AT4G14970,
AT4G14990, AT4G15040, AT4G15050, AT4G15260, AT4G15700, AT4G15810, AT4G15820, AT4G15955, AT4G15960, AT4G15970, AT4G16030, AT4G16050, AT4G16155, AT4G16200, AT4G16230, AT4G16235, AT4G16355, AT4G16500, AT4G16510, AT4G16630, AT4G16720, AT4G16745, AT4G16748, AT4G16830, AT4G16920,
AT4G16930, AT4G17210, AT4G17260, AT4G17420, AT4G17560, AT4G17565, AT4G17610, AT4G17612, AT4G17690, AT4G17700, AT4G17713, AT4G17765, AT4G17780, AT4G17830, AT4G17840, AT4G17940, AT4G17990, AT4G18100, AT4G18340, AT4G18540, AT4G18840, AT4G18860, AT4G18900, AT4G18905, AT4G18920,
AT4G18950, AT4G19220, AT4G19360, AT4G19370, AT4G19440, AT4G19460, AT4G19570, AT4G19580, AT4G19770, AT4G19800, AT4G19820, AT4G19830, AT4G19900, AT4G20000, AT4G20250, AT4G20330, AT4G20340, AT4G20362, AT4G20790, AT4G20820, AT4G21010, AT4G21020, AT4G21215, AT4G21240, AT4G21250,
AT4G21260, AT4G21445, AT4G21570, AT4G21770, AT4G21780, AT4G22240, AT4G22265, AT4G22305, AT4G22310, AT4G22390, AT4G22400, AT4G22485, AT4G22580, AT4G22592, AT4G22640, AT4G22754, AT4G22758, AT4G22785, AT4G22790, AT4G22960, AT4G23090, AT4G23330, AT4G23360, AT4G23460, AT4G23470,
AT4G23510, AT4G23580, AT4G23900, AT4G24070, AT4G24130, AT4G24170, AT4G24265, AT4G24290, AT4G24300, AT4G24310, AT4G24350, AT4G24440, AT4G24910, AT4G24930, AT4G25070, AT4G25090, AT4G25160, AT4G25290, AT4G25390, AT4G25580, AT4G25740, AT4G25800, AT4G25845, AT4G25920, AT4G25930,
AT4G26130, AT4G26170, AT4G26190, AT4G26370, AT4G26375, AT4G26380, AT4G26385, AT4G26390, AT4G26480, AT4G26582, AT4G26701, AT4G26810, AT4G26820, AT4G26830, AT4G27050, AT4G27290, AT4G27840, AT4G27900, AT4G28020, AT4G28150, AT4G28160, AT4G28200, AT4G28330, AT4G28340, AT4G28370,
AT4G28430, AT4G28450, AT4G28460, AT4G28790, AT4G28815, AT4G29030, AT4G29240, AT4G29450, AT4G29550, AT4G29560, AT4G29570, AT4G29580, AT4G29620, AT4G29630, AT4G29640, AT4G29650, AT4G29710, AT4G29905, AT4G29930, AT4G29950, AT4G29960, AT4G30030, AT4G30040, AT4G30050, AT4G30240,
AT4G30310, AT4G30350, AT4G30650, AT4G30662, AT4G30670, AT4G30730, AT4G30790, AT4G30872, AT4G30910, AT4G30940, AT4G31010, AT4G31070, AT4G31170, AT4G31240, AT4G31248, AT4G31330, AT4G31460, AT4G31510, AT4G31520, AT4G31530, AT4G31615, AT4G31620, AT4G31930, AT4G31960, AT4G32080,
AT4G32378, AT4G32380, AT4G32440, AT4G32785, AT4G32790, AT4G32800, AT4G32924, AT4G32930, AT4G32960, AT4G33150, AT4G33170, AT4G33280, AT4G33420, AT4G33467, AT4G33560, AT4G33660, AT4G33666, AT4G33720, AT4G33820, AT4G33840, AT4G33860, AT4G33920, AT4G33970, AT4G33980, AT4G34170,
AT4G34215, AT4G34220, AT4G34330, AT4G34360, AT4G34380, AT4G34560, AT4G34730, AT4G34770, AT4G34880, AT4G34930, AT4G35030, AT4G35110, AT4G35500, AT4G35660, AT4G35670, AT4G35720, AT4G35850, AT4G35980, AT4G35985, AT4G36010, AT4G36370, AT4G36420, AT4G36470, AT4G36610, AT4G36700,
AT4G36770, AT4G36790, AT4G36808, AT4G36945, AT4G36988, AT4G37170, AT4G37175, AT4G37380, AT4G37409, AT4G37420, AT4G37510, AT4G37710, AT4G37860, AT4G37900, AT4G38060, AT4G38070, AT4G38250, AT4G38540, AT4G38552, AT4G38560, AT4G38780, AT4G38781, AT4G38790, AT4G38825, AT4G38870,
AT4G38950, AT4G39020, AT4G39110, AT4G39290, AT4G39300, AT4G39320, AT4G39345, AT4G39530, AT4G39610, AT4G39615, AT4G39670, AT4G39672, AT4G39780, AT4G39810, AT4G39838, AT4G39840, AT4G39955, AT5G01030, AT5G01070, AT5G01075, AT5G01150, AT5G01215, AT5G01225, AT5G01710, AT5G01712,
AT5G01734, AT5G01740, AT5G02000, AT5G02170, AT5G02180, AT5G02385, AT5G02420, AT5G02460, AT5G02550, AT5G02570, AT5G03180, AT5G03204, AT5G03310, AT5G03450, AT5G03452, AT5G03480, AT5G03490, AT5G03580, AT5G03590, AT5G03620, AT5G03668, AT5G03810, AT5G03820, AT5G03830, AT5G03870,
AT5G04000, AT5G04030, AT5G04047, AT5G04160, AT5G04170, AT5G04250, AT5G04267, AT5G04350, AT5G04386, AT5G04730, AT5G04760, AT5G04980, AT5G05050, AT5G05250, AT5G05280, AT5G05282, AT5G05330, AT5G05420, AT5G05435, AT5G05510, AT5G05520, AT5G05750, AT5G05790, AT5G05795, AT5G05880,
AT5G05900, AT5G05910, AT5G06120, AT5G06190, AT5G06740, AT5G06970, AT5G06980, AT5G07090, AT5G07475, AT5G07600, AT5G07610, AT5G07625, AT5G07630, AT5G07820, AT5G07960, AT5G08250, AT5G08430, AT5G08480, AT5G08500, AT5G09280, AT5G09290, AT5G09480, AT5G09560, AT5G09620, AT5G09770,
AT5G09940, AT5G10210, AT5G10340, AT5G10530, AT5G10580, AT5G10620, AT5G10650, AT5G10660, AT5G10730, AT5G10770, AT5G10980, AT5G11325, AT5G11410, AT5G11412, AT5G11490, AT5G11620, AT5G11820, AT5G11830, AT5G11840, AT5G11870, AT5G11930, AT5G11980, AT5G11990, AT5G12070, AT5G12880,
AT5G12960, AT5G13140, AT5G13225, AT5G13340, AT5G13350, AT5G13380, AT5G13760, AT5G13810, AT5G13880, AT5G13890, AT5G13900, AT5G13940, AT5G14011, AT5G14110, AT5G14470, AT5G14602, AT5G14690, AT5G14730, AT5G14850, AT5G14860, AT5G14890, AT5G14980, AT5G14990, AT5G15000, AT5G15050,
AT5G15180, AT5G15190, AT5G15220, AT5G15390, AT5G15570, AT5G15802, AT5G16090, AT5G16110, AT5G16200, AT5G16285, AT5G16286, AT5G16330, AT5G16360, AT5G16420, AT5G16453, AT5G16900, AT5G16920, AT5G17090, AT5G17110, AT5G17130, AT5G17250, AT5G17350, AT5G17730, AT5G17760, AT5G17830,
AT5G17847, AT5G17850, AT5G17980, AT5G18015, AT5G18030, AT5G18090, AT5G18160, AT5G18320, AT5G18420, AT5G18450, AT5G18540, AT5G18640, AT5G18755, AT5G18780, AT5G18840, AT5G18850, AT5G18910, AT5G18920, AT5G18970, AT5G18980, AT5G19150, AT5G19170, AT5G19370, AT5G19440, AT5G19473,
AT5G19810, AT5G19870, AT5G19900, AT5G20030, AT5G20060, AT5G20440, AT5G20670, AT5G20790, AT5G20885, AT5G20940, AT5G20950, AT5G21005, AT5G21080, AT5G21910, AT5G22190, AT5G22210, AT5G22355, AT5G22550, AT5G22850, AT5G22870, AT5G23170, AT5G23390, AT5G23405, AT5G23520, AT5G23710,
AT5G23750, AT5G23920, AT5G23970, AT5G24000, AT5G24010, AT5G24040, AT5G24080, AT5G24165, AT5G24210, AT5G24350, AT5G24570, AT5G24810, AT5G24820, AT5G24840, AT5G24879, AT5G24880, AT5G24940, AT5G25030, AT5G25040, AT5G25102, AT5G25290, AT5G25320, AT5G25330, AT5G25340, AT5G25420,
AT5G25430, AT5G25470, AT5G25625, AT5G25630, AT5G25820, AT5G25840, AT5G25930, AT5G26080, AT5G26100, AT5G26114, AT5G26130, AT5G26300, AT5G26330, AT5G27010, AT5G27220, AT5G27310, AT5G27460, AT5G27470, AT5G27830, AT5G27920, AT5G27945, AT5G27980, AT5G28000, AT5G28160, AT5G28320,
AT5G29210, AT5G33370, AT5G35160, AT5G35320, AT5G35450, AT5G35631, AT5G35640, AT5G35660, AT5G35830, AT5G35950, AT5G36260, AT5G37050, AT5G37140, AT5G37160, AT5G37200, AT5G37210, AT5G37220, AT5G37320, AT5G37540, AT5G37590, AT5G37760, AT5G37920, AT5G37970, AT5G37980, AT5G38000,
AT5G38030, AT5G38130, AT5G38240, AT5G38250, AT5G38270, AT5G38386, AT5G38390, AT5G38396, AT5G38490, AT5G38570, AT5G38610, AT5G38720, AT5G38940, AT5G39010, AT5G39230, AT5G39390, AT5G39430, AT5G39450, AT5G39940, AT5G40040, AT5G40180, AT5G40300, AT5G40348, AT5G40470, AT5G40640,
AT5G40690, AT5G40720, AT5G40945, AT5G40981, AT5G41060, AT5G41470, AT5G41614, AT5G41740, AT5G41750, AT5G41761, AT5G41765, AT5G41774, AT5G41780, AT5G41810, AT5G42010, AT5G42050, AT5G42053, AT5G42092, AT5G42203, AT5G42410, AT5G42490, AT5G42510, AT5G42655, AT5G42830, AT5G42850,
AT5G42895, AT5G42940, AT5G43140, AT5G43410, AT5G43450, AT5G43460, AT5G43520, AT5G43680, AT5G43720, AT5G43725, AT5G43730, AT5G44065, AT5G44345, AT5G44360, AT5G44375, AT5G44390, AT5G44400, AT5G44550, AT5G44562, AT5G44630, AT5G44710, AT5G44730, AT5G44960, AT5G44990, AT5G45000,
AT5G45180, AT5G45200, AT5G45320, AT5G45350, AT5G45360, AT5G45530, AT5G45630, AT5G45950, AT5G46060, AT5G46090, AT5G46105, AT5G46450, AT5G46460, AT5G46490, AT5G46510, AT5G46530, AT5G46600, AT5G46610, AT5G46640, AT5G46680, AT5G46780, AT5G47050, AT5G47190, AT5G47229, AT5G47260,
AT5G47306, AT5G47440, AT5G47510, AT5G47700, AT5G47710, AT5G47740, AT5G48060, AT5G48190, AT5G48205, AT5G48210, AT5G48510, AT5G48680, AT5G48690, AT5G48710, AT5G48730, AT5G49100, AT5G49110, AT5G49280, AT5G49350, AT5G49525, AT5G49555, AT5G49640, AT5G49690, AT5G49860, AT5G49900,
AT5G50230, AT5G50890, AT5G50930, AT5G51110, AT5G51140, AT5G51180, AT5G51260, AT5G51310, AT5G51340, AT5G51390, AT5G51530, AT5G51540, AT5G51830, AT5G51840, AT5G51880, AT5G52220, AT5G52270, AT5G52280, AT5G52330, AT5G52410, AT5G52420, AT5G52480, AT5G52490, AT5G52580, AT5G52620,
AT5G52780, AT5G52880, AT5G53220, AT5G53340, AT5G53380, AT5G53451, AT5G53490, AT5G53540, AT5G53592, AT5G53620, AT5G53635, AT5G53640, AT5G53650, AT5G53680, AT5G53700, AT5G53770, AT5G53810, AT5G53820, AT5G53960, AT5G54010, AT5G54062, AT5G54130, AT5G54148, AT5G54370, AT5G54375,
AT5G54480, AT5G54585, AT5G54820, AT5G54860, AT5G54865, AT5G54870, AT5G54930, AT5G55040, AT5G55055, AT5G55060, AT5G55070, AT5G55100, AT5G55110, AT5G55180, AT5G55350, AT5G55460, AT5G55660, AT5G55840, AT5G55950, AT5G55980, AT5G56365, AT5G56520, AT5G56560, AT5G56770, AT5G56790,
AT5G56820, AT5G56980, AT5G57000, AT5G57060, AT5G57070, AT5G57080, AT5G57270, AT5G57345, AT5G57510, AT5G57610, AT5G57720, AT5G57730, AT5G57760, AT5G57785, AT5G57820, AT5G57910, AT5G57960, AT5G57970, AT5G58412, AT5G58570, AT5G58575, AT5G59020, AT5G59050, AT5G59055, AT5G59060,
AT5G59070, AT5G59400, AT5G59530, AT5G59540, AT5G60000, AT5G60060, AT5G60070, AT5G60080, AT5G60260, AT5G60270, AT5G60310, AT5G60350, AT5G60520, AT5G60530, AT5G60730, AT5G61090, AT5G61110, AT5G61180, AT5G61220, AT5G61390, AT5G61400, AT5G61510, AT5G61630, AT5G61710, AT5G61880,
AT5G61890, AT5G62030, AT5G62440, AT5G62460, AT5G62510, AT5G62580, AT5G62800, AT5G62840, AT5G62930, AT5G62970, AT5G63063, AT5G63190, AT5G63225, AT5G63620, AT5G63690, AT5G63820, AT5G64090, AT5G64110, AT5G64160, AT5G64170, AT5G64180, AT5G64190, AT5G64230, AT5G64500, AT5G64505,
AT5G64640, AT5G64780, AT5G64855, AT5G64980, AT5G65030, AT5G65040, AT5G65120, AT5G65130, AT5G65180, AT5G65205, AT5G65207, AT5G65240, AT5G65274, AT5G65305, AT5G65360, AT5G65370, AT5G65533, AT5G65535, AT5G65540, AT5G66070, AT5G66390, AT5G66790, AT5G66840, AT5G66980, AT5G67140,
AT5G67200, AT5G67385, AT5G67410, AT5G67540, AT5G67640, AT5MAT, ATAUX2-11, ATBCAT-5, ATBETAFRUCT4, ATBRXL2, ATCHX5, ATCSLA15, ATERDJ3B, ATG13, ATG2, ATG8E, ATHB13, AtIPCS3, ATL1F, ATL43, ATL63, ATL8, ATLIG4, ATMAP65-6, ATMS1,
AtMT4a, ATNTH1, ATOEP16-4, ATPXG2, ATR, ATRER1C1, ATS3, ATSRL1, ATTPPA, ATTPS6, ATUBC2-1, AUD1, B73, BAG2, BAM7, BAP2, BAS, BASL, BBD1, BBM, BBX10, BBX19, BBX9, BCA5, BCAT-1,
BCAT-2, BCAT3, BCS1, BEH4, BETA-OHASE 1, BETA-OHASE 2, BG3, BGAL17, BGAL9, BGLU31, BGLU46, BHLH100, BHLH101, BHLH92, BIM3, BIP2, BIP3, BIR6, BLH11, BLH3, BLH5, BLH8, BLOS1, BLT, BOR4,
BOR5, BPA1, BPC6, BPEp, BPM5, BPS1, BPS3, BRH1, BRIZ1, BRXL1, BSK11, BSK3, BSK4, BT1, BUB3.1, BUB3.2, BUBR1, BXL2, BZIP49, BZIP53, bZIP68, bZIP75, c-NAD-MDH1, C/VIF1, C/VIF2,
C2, CA2, CAD1, CAF2, CAL, CAM3, CAO, CAP1, CASP4, CASP5, CAT1, CAT3, CAX1, CB5-C, CBF4, CBL3, CBL7, CBSX3, CCD7, CCD8, CCH, CCL, CDC20.1, CDC25, CDC48B,
CDG1, CDKC;1, CDR1, CDT1, CEG, CEL5, CEN2, CEP1, CER7, CESA5, CFM3A, CGL1, CGLD27, CGR3, CHI, ChiC, CHLM, chr31, CHX14, CHX16, CHX2, CID13, CIP1, CIP4, CIPK12,
CIPK13, CIPK17, CIPK18, CIPK19, CKI1, CKL13, CKS, CLC2, CLE10, CLE12, CLE14, CLE26, CLE44, CLE9, CLL1, CLO4, CLPP5, CLPR4, CLPX, CML30, CMT3, CNGC1, CNGC16, CNGC8, CNGC9,
COBL10, COBL11, CPA, cpHsc70-2, CPK16, CPK17, CPK18, CPK20, CPK22, CPK25, CPK26, CPK29, CPK31, CPK5, CPL2, CPL5, CPT, cPT5, cPT9, CRD1, CRF5, CRF7, CRF8, CRK11, CRK12,
CRK13, CRK16, CRK25, CRK26, CRK27, CRK30, CRK31, CRK36, CRK7, CRK8, CRR3, CRR41, CRR6, CRT1a, CSD3, CSK, CSLB01, CSLB02, CSLB03, CSLG1, CTL2, CTR1, CUC1, CUC2, CUL3,
CVL1, CXIP4, CYC1BAT, CYCA3;3, CYCD1;1, CYCD7;1, CYCP2;1, CYCP4;1, CYCP4;3, CYN, CYP702A1, CYP702A3, CYP704A1, CYP704B1, CYP705A25, CYP705A4, CYP706A3, CYP706A6, CYP706A7, CYP709B2, CYP710A1, CYP710A3, CYP711A1, CYP714A1, CYP718,
CYP71A25, CYP71B2, CYP71B23, CYP71B34, CYP71B38, CYP71B9, CYP72A15, CYP72A7, CYP72C1, CYP76C2, CYP76C4, CYP76C6, CYP76G1, CYP77A5P, CYP78A6, CYP79C1, CYP82C4, CYP86A1, CYP86C1, CYP86C2, CYP86C3, CYP86C4, CYP89A2, CYP89A6, CYP93D1,
CYP94B3, CYP94D1, CYP94D2, CYP96A1, CYP96A11, CYP96A14P, CYP96A15, CYP96A2, CYP96A3, CYP96A5, CYP97A3, CYSB, CYSC1, DAD1, DAN1, DAR5, DAR7, DAZ1, DAZ2, DBE1, DBR1, DCAF1, DEG2, DEG3, DES-1-LIKE,
DET2, DFO, DG1, DGAT3, DGD1, DGK1, DGK7, DHAR2, DHAR3, DHDPS1, DIN10, DIP2, DIR6, DIS1, DJ1A, DJ1B, DLAH, DML1, DOF4.7, DOGT1, DOR, DOX1, DPA4, DPB, DPD1,
DPE1, DPE2, DPL1, DREB19, DREB2A, DRH1, DRP4A, DRP4C, DRT112, DSEL, DTX35, DUF2, DUO3, E13L3, EBS3, EC1.2, EC1.3, ECHIA, EDA1, EDA30, EDA31, EDA36, EDR2, EIF4B2, eIFiso4G1,
EIL2, EIL3, EIR1, ELF3, ELIP2, ELM1, ELP6, EM1, EMB1270, emb1381, EMB1467, emb1513, EMB1674, EMB175, EMB1793, EMB1895, EMB2083, EMB2217, EMB2271, EMB2423, emb2444, EMB2453, emb2731, emb2742, EMB2758,
EMB2766, EMB2785, EMB3006, EMB3103, EMB3113, EMB3119, EMB3135, EMF1, EMS1, ENA, ENDO5, ENO1, ENODL20, ENODL22, ENODL3, ENODL4, ENODL9, EP1, EPR1, ERD1, ERD7, ERF2, ERF5, ERF53, ERF6,
ERH3, ERL1, ERL2, ERO1, ERS2, ESL1, ESP, ESP1, ETFQO, ETP1, EXL4, EXO70C1, EXO70C2, EXO70G2, EXO70H1, EXO70H2, EXO70H3, EXPA10, EXPA11, EXPA21, EXPA8, EXPA9, EXPB2, FAB1B, FACT,
FAD3, FAD5, FAD6, FAP1, FAP3, FAR1, FBH1, FBH4, FEZ, FH3, FHY1, FIP2, FIS2, FKBP13, FKF1, FLA12, FLA17, FLA8, FLS2, FLS5, FOLB3, FOP1, FPF1, FRD3, FRO3,
FRO5, FRS1, FUR1, FUT10, FUT11, FZR3, G18F, G2484-1, G3Pp2, G3Pp3, GA2, GAD5, GAE3, GAE5, GALK, GALS1, GAMMA-VPE, GASA2, GATA19, GATA23, GATB, GATL4, GAUT14, GAUT2, GAUT7,
GBF2, GCL2, GER1, GEX1, GEX3, GFAT, GGP3, GGPS2, GGPS3, GH9A1, GH9B13, GH9B15, GH9B16, GIF2, GILP, GL2, GLB3, GlcNAc1pUT2, GLIP1, GLN1;4, GLP4, GLR2.2, GLR2.3, GLR2.4, GLR2.8,
GLR2.9, GLTP1, GNA1, GNL1, GolS1, GolS4, GPAT1, GPAT2, GPAT5, GPAT6, GRF8, GRF9, GRH1, GRL, GRP17, GRP19, GRP2B, GSL05, GSL09, GSNAP, GSO1, GSTF12, GSTF4, GSTF7, GSTU14,
GSTU18, GSTU2, GSTU22, GSTU23, GSTU25, GSTU7, GT13, GTE2, GTE3, GTE8, GTG1, GTR2, GulLO3, GulLO7, GUT15, HA4, HA8, HAC12, HAC2, HAI3, HAM1, HAM3, HAOX2, HAP13, HB-1,
HB-12, HB-7, HB16, HB2, HB21, HB22, HB40, HBT, HCF173, HCF243, HDA18, HDA2, HDG7, HDH, HDR, HEMA2, HEMA3, HEMB1, hemf2, HGO, HIPL2, HIPP21, HIR1, HIR2, HIS1-3,
HKT1, HLS1, HMA2, HMGB1, HMT3, HO4, HOG1, HOL2, HON4, HR4, Hrd1B, HSF4, HSFB2A, HSFB4, HSFC1, HSL1, Hsp89.1, HTB9, HUA2, HUB2, HVA22J, HYR1, IAA10, IAA13, IAA18,
IAA29, IAA31, IAA5, ICDH, ICK1, IDA, IDD1, IDD12, IDD2, IDH-IV, IDH-V, IDL1, ILL5, ILR2, IMPA-5, INP1, IPS1, IPT2, IQD10, IQD13, IQD14, iqd2, IQD26, IQD3, Iqd4,
IQD5, IRT3, ISA1, IWS1, J20, JAC1, JAL33, KAC2, KAT1, KCO2, KCS19, KCS21, KCS6, KEU, KINESIN-13A, KLCR1, KNAT6, KPL, KT1, KT5, LAC10, LAC13, LAC5, LAC7, LAG13,
LAS, LBD18, LBD20, LBD38, LCAT3, LCB1, LCR1, LCR15, LCR32, LCR38, LCR54, LCR76, LCV2, LEA18, LEA3, LEA7, LHCB2.3, LHT7, LIG6, LIN2, LINC4, LIP1, LIS, LKP2, LOG2,
LOG5, LOX6, LPAT3, LPAT5, LPLAT1, LPLAT2, LpxD1, LRX1, LSH9, LSMT-L, LTL1, LTP4, LTPG1, LUL2, LUL4, MAKR4, MAMI, MAN7, MAP1B, MAP2B, MAP65-2, MAP65-9, MAP70-4, MAPKKK18, MBD11,
MBD9, MC5, MC6, MC9, MCCA, MCD1, MEB1, MED9, MEE18, MEE48, MEE66, MEE69, MEF1, MEF18, MEF20, MEF8, MES10, MES15, MGD1, MGL, MGP4, MGT1, MGT3, MIF3, MIOX2,
MIPS3, MIR156g, MIR156h, MIR158a, MIR158b, MIR163, MIR164a, MIR164c, MIR167c, MIR169a, MIR172d, MIR172e, MIR393b, MIR416, MIR418, MIR822, MIR842, MIR846, MIR847, MIR851, MIR858a, MIR865, MIR867, MKK10, MKK8,
ML3, MLO10, MLO13, MLO14, MLP-300B, MLP168, MMH-1, MO1, MOP10, MOS6, MP, MPK1, MPK16, MPK20, MRH6, MRN1, MS2, MS5, MSI3, MSL2, MSL4, MSR2, MSRB7, MSS1, MT1C,
MT2A, MTM1, MTP11, MTPB1, MUR1, MYA2, MYB105, MYB109, MYB119, MYB120, MYB14, MYB15, MYB16, MYB3, MYB41, MYB45, MYB46, MYB49, MYB59, MYB64, MYB67, MYB76, MYB83, MYB85, MYB87,
MYB88, MYB9, MYB96, MYB97, MYC3, NAC003, NAC006, NAC010, NAC012, NAC017, NAC024, NAC041, NAC042, NAC048, NAC049, NAC052, NAC053, NAC070, NAC073, NAC074, NAC083, NAC088, NAC090, NAC094, NAC095,
NAC2, NACA5, NADK1, NADP-ME1, NAGS1, NAMT1, NAP1;4, NAP7, NAS2, NAT7, NAT8, NATA1, NCRK, NDA2, NDB2, NDB3, NDT1, NEF1, NEK2, NEK4, Nek7, NET1A, NET1B, NET2C, NF-YA4,
NF-YA6, NF-YA8, NF-YB3, NF-YB5, NF-YB8, NFD4, NFU3, NFU4, NHL1, NHL25, NHL3, NHX6, NIC2, NIC3, NIP1;2, NMNAT, NMT1, NOXY2, NPC4, NPR3, NRT1.7, NSP3, NSP5, NTL, NTMC2T2.1,
NUDT10, NUDT8, NUDX13, NUDX14, NYC1, OBP4, OCT1, OCT5, OEP6, OFP1, OFP17, OFP4, OFP8, OLEO2, OLI2, OPR2, OPT5, ORC1B, ORP3B, ORP4B, OSM34, OTP86, OVA5, OZF1, OZF2,
p24beta2, p24delta5, PA200, PAB1, PAB2, PAB6, PAB7, PAN, PANC, PAO2, PAP1, PAP17, PAP28, PAP6, PAP85, PARC6, PARP1, PAS1, PBA1, PBB1, PBB2, PBCP, PBS1, PCAP1, PCL1,
PCR1, PDE135, pde194, PDE247, PDE318, PDE337, PDF1.5, PDF2.1, PDH-E1 BETA, PDIL2-2, PDK1, PDLP8, PE11, PELPK2, PEN1, PER64, PERK11, PERK14, PERK7, PEX3, PFK7, PFS2, PFT1, PGAZAT, PGR7,
PGSIP3, PHB4, PHB5, PHB7, PHE1, PHOT1, PHS1, PHT1;1, PHT1;2, PHT1;8, PHT3;2, PHT4;2, PHV, PHYB, PHYE, PI, PIF7, PIMT1, PIMT2, PIN1, PIPK11, PIRL3, PIRL4, PK3, PKDM7D,
PKS1, PKS2, PKT3, PKT4, PLC2, PLDALPHA1, PLDALPHA3, PLL5, PLP1, PLP6, PLSP1, PMEI5, PMSR1, PMT1, PMT2, PNC1, PnsB1, POLD4, POP1, POP2, PP2-A15, PP2-B1, PP2-B6, PP2C5, PPa3,
PPa5, PPC2, PPD5, PPH, PPI1, pPLAIIIbeta, PPR336, PQL3, PR4, PRA1.B4, PRA7, PRA8, PREP1, PRK, PRK5, PRMT10, PROT1, ProT3, PRP1, PRR5, PRR9, PRXCA, PS2, PSAE-1, PSAF,
PSAH2, PSD2, PSF2, PSY1, PTAC16, PTAC18, PTB2, PTEN1, PTR5, PUB15, PUB19, PUB9, PUM21, PUM22, PUMP1, PUP1, PUP16, PUP6, PUT1, PUT5, PWD, PWP2, PYD1, PYD4, PYL3,
PYL7, QUA1, RAB1A, RAB28, RABA1d, RABB1a, RABE1c, RACK1C_AT, RAD5, RALFL12, RALFL19, RALFL20, RALFL32, RAP, RAP2.4, RBL4, RBOHB, RBP45B, RCA, RCAR1, RD19, RD2, RD20, RDM4, RDUF1,
REM22, REN1, RFC1, RFL1, RGF2, RGLG2, RGLG3, RGLG4, RGP3, RGXT2, RHL41, RHS14, RIC4, RIC5, RID2, RKD2, RKD4, RL5, RLK1, RLM1, RLP20, RLP21, RLP22, RLP23, RLP27,
RLP30, RLP36, RLP4, RLP40, RLP47, RLP48, RLP50, RLP54, RLP55, RMA1, RNS1, RNS2, RNS3, ROC3, ROP1, ROPGAP3, ROPGEF10, ROPGEF3, ROPGEF4, ROPGEF5, ROPGEF7, ROPGEF8, ROPGEF9, RPB5E, RPC14,
RPD1, RPL, RPL18, RPL24A, RPL27, RPN12b, RPP13, RPS15, RPS17, RPS5, RR13, RR16, RR17, RR18, RR20, RR22, RS41, RSW10, RTFL10, RTFL13, RTFL4, RTFL9, RTL3, RTM2, RTM3,
RUG3, RUP1, RUS3, S6K2, SAE1A, SAG21, SAG29, SAL1, SAL2, SAMBA, SAP10, SAP7, SARA1A, SAUR20, SAUR26, SAUR28, SAUR29, SBP2, SBT3.12, SBTI1.1, SCAMP4, SCE1, SCN1, SCP2, SCPL11,
scpl28, scpl29, scpl36, scpl44, SCPL7, SCRL23, SCRL25, SCRL27, SDG21, SDG35, SDG4, SDH1-2, SDH2-1, SDP1, SDP1-LIKE, SDR4, SDRB, SEC, SEC15A, SEP2, SERAT1;1, SERAT2;1, SFH12, SGR2, SHB1,
SHH1, SHOT1, SHT, SIP1, SIP2, SIP4, SIS3, SK10, SK13, SK15, SK19, SK21, SK42, SK5, SK6, SK7, SK9, SKIP1, SKIP3, SKIP5, SKL1, SKOR, SKP2B, sks10, sks14,
sks8, SLAH1, SLD5, SLG1, SLK2, SLP3, SMAP2, smB, SmD3, SMO1-2, SMP1, SNC1, SNL1, SNL6, SNOR105, SNOR37-2, SNRK2-8, SNRK2.10, SNX2b, SOL1, SOM, SOT12, SP1L5, SPHK1, SPK1,
SPL5, SPP1, SPP2, SPPA, SPPL2, SPPL5, SPS2F, SPS3F, SPT, SPT1, SQE6, SQS2, SRF6, SRO3, SRO5, SRP2, SRPK4, SS3, SSL1, SSP5, STI, STN1, STN7, STO, STP12,
STP14, STP4, STP6, STV1, STZ, SUC9, SULTR4;1, SULTR4;2, SUMO1, SVL4, SWEETIE, SWI1, SYD, SYP112, SYP131, SYP21, SYP52, SYP73, SYTC, SYTD, TAF11b, TAF4, TAPX, TASIR-ARF, TBL11,
TBL13, TBL19, TBL22, TBL33, TBL4, TBL6, TBP1, TCH2, TCL1, TDP1, TDX, TED4, TEM1, TET13, TET14, TFIIB, TGA9, TH1, THFS, THH1, THIC, TIL, TIM10, TIM17-1, TIM23-3,
TIM44-2, TIN1, TIR1, TKPR2, TLL1, TLP3, TMAC2, TMN6, TOM1, TOP1BETA, TOPP9, TPPG, TPR12, TPR13, TPR15, TPR7, TPS02, TPS04, TPS10, TPX2, TRFL1, TRFL4, TRM23, TRM3, TRM34,
TRM6, TRP1, TRXF2, TSA1, TSD2, TSO1, TT10, TT16, TTG1, TTL4, TUB4, TUB6, TXND9, U1A, U2.2, U2.3, U2B'', U3D, U49.1, U6-29, UBC29, UBC30, UBC32, UBC36, UBC5,
UBC6, UBP14, UBP18, UBP1B, UBP25, UBQ10, UBQ11, UCH2, UCH3, UCP3, UF3GT, UGD2, UGE1, UGE3, UGE5, UGLYAH, UGP3, UGT71C2, UGT71C4, UGT72B3, UGT72E2, UGT73B4, UGT73C2, UGT73C6, UGT73D1,
UGT74B1, UGT74D1, UGT76C1, UGT76D1, UGT76E12, UGT87A2, UGT88A1, UGT89B1, UKL3, UKL5, UMAMIT17, UMAMIT20, UMAMIT25, UMAMIT27, UMAMIT32, UMAMIT37, UMAMIT42, UNE1, UNE14, UNE17, UNE9, UPB1, URH2, UTR1, UXS1,
UXS3, UXS5, VAB1, VAG2, VAMP727, VAT1, VDD, VEL1, VHA-E3, VHP2;2, VIM1, VIM5, VIP1, VIP4, VPS24.1, VPS34, VPS37-1, VSP1, VSR5, WAK2, WAK3, WAK5, WAKL1, WAKL2, WAKL5,
WAVH2, WDL1, WHY1, WIH3, WIN2, WOX10, WOX11, WOX7, WRKY2, WRKY20, WRKY26, WRKY27, WRKY32, WRKY47, WRKY64, WRKY75, WRKY8, WRNEXO, XBAT33, XERO1, XGD1, XIC, XIE, XIP1, XLG2,
XND1, XRCC3, XTH13, XTH17, XTH18, XTH19, XTH21, XTH5, XTR6, XYL4, XYLT, XYP1, YKT61, YSL2, YSL6, YSL7, YUC10, YUC7, YUC8, ZAT11, ZAT6, ZAT7, ZF2, ZFHD1, ZIP11,
ZIP4, ZML1, ZPR1, ZW9
